KRT33A (Homo sapiens): relations recorded in MSigDB transcription factor motif sets

KRT33A has its expression controlled by ATF1; LEF1; TCF3.